microRNA set: Rrm1
Species: Mus musculus
Database: miEAA, NPInter mature

microRNAs (18):
- mmu-miR-320-3p
- mmu-miR-9-3p
- mmu-miR-882
- mmu-miR-883b-3p
- mmu-miR-883a-3p
- mmu-miR-1953
- mmu-miR-291a-3p
- mmu-miR-291b-3p
- mmu-miR-1929-5p
- mmu-miR-686
- mmu-miR-501-3p
- mmu-miR-216b-5p
- mmu-miR-185-5p
- mmu-miR-3473a
- mmu-miR-761
- mmu-miR-450b-3p
- mmu-miR-692
- mmu-miR-7a-1-3p
